Organism: Drosophila melanogaster
Source: Gene Ontology annotations
Aspect: molecular function
Evidence codes: ISS sequence or structural similarity

Genes annotated directly (1):
- CG1677 (uncharacterized protein): enables, ISS

GO term: mRNA cap binding complex binding
Binding to a mRNA cap binding complex.
Identifier: GO:0140262
Parent terms: is a protein-containing complex binding
